# NSD1

Organism: Homo sapiens
Source: miEAA, NPInter mature

microRNAs (39):
- hsa-miR-105-3p
- hsa-miR-10b-3p
- hsa-miR-129-1-3p
- hsa-miR-129-2-3p
- hsa-miR-1470
- hsa-miR-148a-3p
- hsa-miR-148b-3p
- hsa-miR-149-3p
- hsa-miR-152-3p
- hsa-miR-185-3p
- hsa-miR-186-3p
- hsa-miR-194-5p
- hsa-miR-23b-3p
- hsa-miR-28-3p
- hsa-miR-296-3p
- hsa-miR-29a-3p
- hsa-miR-29b-2-5p
- hsa-miR-29c-3p
- hsa-miR-3122
- hsa-miR-3139
- hsa-miR-34a-3p
- hsa-miR-34c-3p
- hsa-miR-374a-3p
- hsa-miR-374b-3p
- hsa-miR-4291
- hsa-miR-4306
- hsa-miR-449a
- hsa-miR-449b-3p
- hsa-miR-488-3p
- hsa-miR-499a-3p
- hsa-miR-518a-3p
- hsa-miR-518b
- hsa-miR-518c-3p
- hsa-miR-518d-3p
- hsa-miR-518f-3p
- hsa-miR-577
- hsa-miR-590-3p
- hsa-miR-606
- hsa-miR-615-3p
